# histone H3K14 deacetylase activity, hydrolytic mechanism

Organism: Rattus norvegicus
Source: Gene Ontology annotations
Aspect: molecular function
Evidence codes: ISO sequence orthology

Catalysis of the reaction: histone H3 N6-acetyl-L-lysine (position 14) + H2O = histone H3 L-lysine (position 14) + acetate. This reaction represents the removal of an acetyl group from lysine at position 14 of the histone H3 protein.

Genes annotated directly (1):
- Hdac9 (histone deacetylase 9): enables, ISO

Identifier: GO:0031078
Synonyms: histone deacetylase activity (H3-K14 specific); histone H3-K14 deacetylase activity
Parent terms: is a histone H3K deacetylase activity; is a histone deacetylase activity, hydrolytic mechanism
